Compound: benzoic acid
Species: Homo sapiens
Database: DSigDB
Evidence: ChEMBL activity

Targets (1):
- DAO (D-amino acid oxidase)
